MARROW CELL
Homo sapiens, Enrichr library TISSUES Experimental 2025

Set type: genes or proteins expressed in a tissue or cell type
Resource: https://tissues.jensenlab.org/Search

Genes (662):
A1BG, A2M, ABHD17A, ACADVL, ACLY, ACO2, ACOD1, ACTN1, ACTN2, ACTN4, ADI1, ADIPOR1, AFTPH, AGAP3, AHNAK, AHNAK2, AIFM1, AKIRIN2, AKNA, ALDOB, ALKBH5, AMMECR1, ANAPC11, ANAPC5, ANXA1,
ANXA11, ANXA2, ANXA5, ANXA6, AP1G1, AP2A1, AP2A2, APLP2, APOA1, APOA4, APOB, APOE, AQP9, ARAP1, ARHGAP45, ARHGEF6, ARL5A, ARL6IP4, ARMCX6, ARPC2, ARV1, ARVCF, ASAH1, ASAP2, ASGR1,
ATF4, ATL3, ATP10A, ATP10D, ATP5F1A, ATP5F1B, ATP5F1E, ATP5MC2, ATP5MC3, ATP5MJ, ATP6V0B, ATP6V0E1, ATP6V1A, ATRAID, ATRN, BCL2A1, BCL6, BIRC2, BLCAP, BNIP3L, BRD2, BTBD1, BTG1, BTG2, C1R,
C3, C4A, C4B, C4BPA, C5, C8B, CA14, CACNA2D3, CALCOCO2, CALR, CAMLG, CAND1, CANX, CAPN12, CCDC182, CCDC28A, CCDC73, CCDC88A, CCDC88B, CCND3, CCNG1, CCNL1, CCT3, CCT5, CCT8,
CD163, CD164, CD1D, CD4, CD52, CDC123, CDC42EP3, CDK2AP1, CDPF1, CEP83, CFAP45, CHMP1A, CHST15, CIMIP2A, CKAP4, CLEC10A, CLEC1B, CLEC7A, CLTC, CMPK2, CNIH1, COPB1, COPB2, COQ2, COX7B,
CP, CREB3L3, CRISPLD2, CRTC3, CSF2RB, CSF3R, CTDNEP1, CTDSP1, CTDSP2, CX3CR1, CXCL10, CXCR4, CYFIP1, CYTIP, DAPK1, DAZAP2, DBNL, DDI1, DDIT3, DDX17, DDX3X, DDX4, DDX41, DDX5, DDX55,
DENND5A, DGUOK, DHX15, DNAAF3, DOCK2, DOCK6, DRAM2, DSE, DUSP12, DUSP6, EEA1, EEF2, EHD1, EIF1B, EIF3A, EIF3L, ENO1, EPB41L5, ERO1A, ERO1B, ESRRA, EVI2A, EXOC5, F8A1, F8A3,
FAM111A, FAM156B, FAM32A, FASN, FBF1, FBXL5, FBXO7, FBXO9, FCER1A, FDFT1, FEZ2, FGA, FGB, FGG, FIBP, FKBP15, FLNA, FLNB, FMNL2, FMNL3, FN1, FOS, FRAT1, FRAT2, FUNDC1,
G0S2, GABARAP, GABARAPL2, GANAB, GAREM2, GBP7, GC, GCH1, GFAP, GGACT, GINM1, GLG1, GLUL, GLYAT, GOLGA7, GPBP1, GPD2, GRINA, GRTP1, GSR, GTF2A2, GUK1, GUSB, HADHA, HADHB,
HAX1, HCLS1, HECA, HERPUD1, HEXB, HIF1A, HIGD1A, HMGN3, HMGN4, HNRNPK, HNRNPM, HNRNPUL1, HPX, HSP90AA1, HSP90AB1, HSP90B1, HSPA12B, HSPA5, HSPD1, ID2, IER2, IER3, IER5, IFNGR1, IFNGR2,
IL10RA, IMP4, INPP5D, IQGAP1, IRAK1, IRF1, IRF7, IRS2, ISCU, ISG15, ITGA2B, ITGAE, ITGAM, ITGB2, ITIH1, ITM2B, JAK1, JTB, KCTD12, KGD4, KIAA1143, KIF23, KLF10, KLF2, KLF4,
KLF6, KMT2E, KRT1, KRT12, KRT24, KRT25, KRT26, KRT27, KRT28, KRT31, KRT32, KRT33B, KRT35, KRT36, KRT37, KRT38, KRT4, KRT71, KRT72, KRT73, KRT74, KRT77, KTN1, LAP3, LAPTM4A,
LAPTM5, LENG1, LIMS4, LMBRD1, LMNB2, LMO2, LRP10, LRPAP1, LRRC8D, LSAMP, LSM7, LTA4H, LTBR, LY96, LYSMD4, MACROH2A1, MAEA, MAFB, MAN2B2, MANBA, MAP1LC3B, MAP1LC3B2, MARCHF7, MARF1, MCCD1,
MCL1, MCUB, MDH2, MED10, METTL26, MKNK2, MKRN1, MKRN2, MLF2, MMADHC, MNDA, MOAP1, MOGS, MORF4L2, MPO, MRFAP1, MRPL23, MRPL3, MRPL52, MSL1, MSN, MTHFD2, MTIF3, MUSTN1, MYH10,
MYH11, MYH9, MYO1D, MYO1E, MYO1F, MYRF, NAB2, NAGK, NAIP, NARS1, NCF1, NCF2, NCKAP1, NCKAP1L, NCOA4, NDFIP1, NDUFA1, NDUFB1, NDUFB10, NDUFB2, NDUFC1, NEFH, NFE2L2, NFIL3, NFKBIA,
NFKBIZ, NGRN, NHERF4, NISCH, NKIRAS2, NNT, NOB1, NONO, NOP10, NOP53, NOTCH2, NOTCH2NLB, NOTCH4, NSA2, NUCB1, NUMA1, NUP210, NUP210L, OAZ1, OAZ2, ORAI3, OS9, P4HB, PAGE3, PALM3,
PDCD6IP, PDIA2, PDIA6, PDZD9, PELI1, PFKL, PGAP2, PGK1, PHC1, PHF11, PJA2, PJVK, PLAA, PLAAT4, PLBD1, PLCD3, PLEKHA7, PLEKHB2, PLEKHG6, PLEKHO1, PLG, PLIN3, PLIN4, PLS3, PMP22,
PNRC1, POGZ, POLR2F, POLR2L, POLR3H, POMP, PP2D1, PPP1R11, PPP1R15A, PPP4R1, PRAM1, PRDX1, PRELID1, PRICKLE4, PRKCB, PRKCD, PRR13, PRR30, PSMC2, PSMD2, PSMD6, PSME1, PSME2, PTGER4, PTP4A2,
PTPN18, PTPN6, PTPRC, PTPRJ, PYGM, PZP, QARS1, QPCT, R3HDM4, RAB23, RACK1, RARS1, RASSF3, RBFOX2, RBIS, RCBTB2, RCC2, REC114, RFTN1, RGS2, RHBDF2, RIBC1, RING1, RMDN2, RNF13,
RNF130, RNF213, RNF4, RNF44, RNPEP, RPL37A, RPL39, RPN1, RPN2, RPS15, RSF1, RSPH10B, RSRC2, RSRP1, S100A5, S100A8, SAMHD1, SARAF, SATB1, SCAND3, SCIMP, SDF4, SDHA, SDHD, SEC31A,
SECTM1, SELENOT, SELENOW, SEMA4A, SEMA4B, SEPSECS, SERINC1, SERINC3, SERP1, SERPINB1, SERPINC1, SF3B1, SF3B2, SFTPA2, SGK1, SHKBP1, SHLD2, SIX5, SLBP, SLC20A1, SLC25A12, SLC25A18, SLC25A3, SLC31A2, SLC38A1,
SLC38A2, SLC43A3, SLC48A1, SLC66A2, SLC6A17, SLC7A8, SMCO4, SMDT1, SNN, SNRNP48, SNRPG, SNX10, SNX22, SNX32, SPATA17, SPATA9, SPI1, SPINT2, SPTAN1, SPTBN1, SPTBN2, SQOR, SRPK3, SRRM2, SSR2,
STAB1, STARD7, STAT1, STAT2, STAT4, STT3A, STT3B, SUN2, SUSD6, SYF2, TALDO1, TAX1BP1, TBXAS1, TCF25, TECPR1, TEDC1, TEX35, TFPT, TGFBR2, TGOLN2, TIMM8B, TIMMDC1, TIMP2, TK1, TKT,
TLE5, TLN1, TLR2, TLR9, TMA7, TMEM123, TMEM127, TMEM147, TMEM14B, TMEM176A, TMEM203, TMEM230, TMEM248, TMEM59, TMEM9B, TNFRSF10B, TNFRSF1B, TNFSF10, TOB1, TOP2A, TOR3A, TPI1, TPP2, TRAPPC8, TREM1,
TRIAP1, TRIB1, TRIM25, TRIM28, TRIM44, TRIM8, TSC22D3, TSEN34, TTBK1, TTF2, TUBB, TUBB2A, TUBB4B, TUBB8B, TWF1, TWF2, TXNIP, TXNL4A, TXNRD1, UBA1, UBE2E3, UBL5, UBXN11, UCP2, UGGT1,
UNC5A, UQCRC1, URI1, USP13, UXT, VARS1, VARS2, VCL, VOPP1, VPS28, VPS35, WAC, WARS1, WBP1L, WBP2NL, WDR1, WDR45B, WDR83OS, WNT3A, WSB1, XKR8, XRCC5, XRCC6, YPEL5, ZCRB1,
ZDHHC7, ZFAND2B, ZFAND5, ZFP36, ZFP36L2, ZMIZ1, ZNF146, ZNF28, ZNF706, ZNF768, ZNF786, ZYX
